# 2-oxo-4-hydroxy-4-carboxy-5-ureidoimidazoline decarboxylase activity

Organism: Canis lupus familiaris
Source: Gene Ontology annotations
Aspect: molecular function
Evidence codes: IBA biological aspect of ancestor; IEA electronic annotation

Catalysis of the reaction: 5-hydroxy-2-oxo-4-ureido-2,5-dihydro-1H imidazole-5-carboxylate + H+ = S-allantoin + CO2.

Genes annotated directly (1):
- URAD (ureidoimidazoline (2-oxo-4-hydroxy-4-carboxy-5-) decarboxylase): enables, IEA; IBA

Identifier: GO:0051997
Synonyms: 4-(carbamoylamino)-5-hydroxy-2-oxo-2,5-dihydro-1H-imidazole-5-carboxylate decarboxylase activity; OHCU decarboxylase activity
Parent terms: is a carboxy-lyase activity
